GO term: double-strand break repair via synthesis-dependent strand annealing
Species: Gallus gallus
Database: Gene Ontology annotations
Description: SDSA is a major mechanism of double-strand break repair in mitosis which allows for the error-free repair of a double-strand break without the exchange of adjacent sequences. The broken DNA searches for and base pairs with a homologous region in an intact chromosome. DNA synthesis initiates from the 3' end of the invading DNA strand, using the intact chromosome as the template. Newly synthesized DNA is then displaced from the template and anneal with its complement on the other side of the double-strand break.
Identifier: GO:0045003
Parent terms: is a double-strand break repair via homologous recombination
Child terms with annotated genes: DNA recombinase assembly (5)
Aspect: biological process
Evidence codes: IBA biological aspect of ancestor; IEA electronic annotation

Genes annotated directly (4):
- FANCM (Fanconi anemia complementation group M): involved in, IBA
- HELQ (helicase, POLQ-like): involved in, IBA; IEA
- RAD54L (RAD54-like (S. cerevisiae)): involved in, IBA
- XRCC3 (X-ray repair cross complementing 3): involved in, IBA

Further genes annotated to more specific terms (5):
- BRCA2 (BRCA2, DNA repair associated)
- RAD52 (RAD52 homolog, DNA repair protein)
- RAD51 (RAD51 recombinase)
- DMC1 (DNA meiotic recombinase 1)
- RAD51C (RAD51 paralog C)
